Relations of Homo sapiens STK40 in curated interaction databases, through Pathway Commons

STK40 interacts with APP (BioGRID) [PMID 21832049]; ATF6 (IntAct/BioGRID) [PMID 25609649, 33961781]; BAG2 (BioGRID) [PMID 28089446]; BAG3 (BioGRID) [PMID 28089446]; CAMSAP3 (BioGRID) [PMID 28089446]; CCT5 (BioGRID) [PMID 28089446]; CEP170 (IntAct) [PMID 35709258]; CNOT1 (BioGRID) [PMID 28089446]; COP1 (IntAct/BioGRID) [PMID 26186194, 28089446, 28514442, 32707033, 33961781, 37689310]; COPS6 (IntAct/BioGRID/HPRD) [PMID 16169070]; DET1 (IntAct/BioGRID) [PMID 28514442, 33961781]; DNAJA1 (BioGRID) [PMID 28089446]; DYNC1H1 (BioGRID) [PMID 28089446]; ENTR1 (BioGRID) [PMID 28089446]; EPS15 (BioGRID) [PMID 28089446]; ETV1 (IntAct/BioGRID) [PMID 26186194, 28514442, 33961781]; ETV5 (IntAct/BioGRID) [PMID 26186194, 28514442, 33961781]; FARP1 (HPRD) [PMID 16169070]; FKBP5 (IntAct/BioGRID) [PMID 28089446, 32707033]; FOS (IntAct/BioGRID) [PMID 25609649, 26186194, 28514442, 33961781, 35140242]; FOSB (BioGRID) [PMID 33961781]; FOSL1 (BioGRID) [PMID 33961781]; FOSL2 (IntAct/BioGRID) [PMID 26186194, 28089446, 28514442, 33961781]; HSPA4 (BioGRID) [PMID 28089446]; HSPA4L (BioGRID) [PMID 28089446].
STK40 interacts with JUN (IntAct) [PMID 25609649]; JUNB (IntAct/BioGRID) [PMID 28089446, 28514442, 33961781]; KIAA0232 (BioGRID) [PMID 28089446]; LRRK2 (IntAct/BioGRID) [PMID 24510904]; MAP7 (BioGRID) [PMID 28089446]; MAPK6 (BioGRID) [PMID 28089446]; MAPK9 (IntAct/BioGRID) [PMID 32707033]; MAPKAPK5 (BioGRID) [PMID 28089446]; MTCL1 (BioGRID) [PMID 28089446]; NEDD4L (BioGRID) [PMID 19953087]; NFATC3 (BioGRID) [PMID 28089446]; NFIL3 (IntAct/BioGRID) [PMID 28514442, 33961781]; OBI1 (BioGRID) [PMID 28089446]; POLA2 (IntAct/BioGRID) [PMID 16169070]; PPM1B (BioGRID) [PMID 26344197]; PPP6C (BioGRID) [PMID 28089446]; PPP6R1 (BioGRID) [PMID 28089446]; PPP6R3 (BioGRID) [PMID 28089446]; RCN2 (BioGRID) [PMID 28089446]; RUVBL2 (BioGRID) [PMID 28089446]; SIX5 (BioGRID) [PMID 33961781]; SLIRP (IntAct/BioGRID) [PMID 32296183]; SNX11 (IntAct/BioGRID) [PMID 26186194, 28514442, 33961781]; TAB1 (BioGRID) [PMID 28089446]; TIMP3 (IntAct/BioGRID) [PMID 32707033].
STK40 interacts with TINAG (IntAct/BioGRID) [PMID 28514442, 33961781]; TNKS1BP1 (BioGRID) [PMID 28089446]; TOP3B (BioGRID) [PMID 35748872]; TRIB1 (IntAct/BioGRID) [PMID 25852190, 26186194, 28514442, 32707033, 33961781]; TRIB2 (IntAct/BioGRID) [PMID 28514442, 32707033, 33961781]; TRIB3 (IntAct/BioGRID) [PMID 26186194, 28514442, 32707033, 33961781]; UBE2E1 (BioGRID) [PMID 33961781]; WASH3P (BioGRID) [PMID 33961781]; ZFP36 (BioGRID) [PMID 21784977]; ZNF397 (IntAct/BioGRID) [PMID 26186194, 28514442, 33961781].